microRNA set: positive regulation of heart rate (GO:0010460)
Species: Homo sapiens
Database: miEAA, GO Annotations indirect mature

microRNAs (257):
hsa-let-7a-5p, hsa-let-7b-5p, hsa-let-7c-5p, hsa-let-7d-5p, hsa-let-7e-5p, hsa-let-7f-5p, hsa-let-7g-5p, hsa-let-7i-5p, hsa-miR-1-3p, hsa-miR-100-5p, hsa-miR-106a-3p, hsa-miR-122-5p, hsa-miR-1226-3p, hsa-miR-1228-3p, hsa-miR-1238-3p, hsa-miR-124-3p, hsa-miR-1245a, hsa-miR-125a-5p, hsa-miR-125b-5p, hsa-miR-126-3p, hsa-miR-127-5p, hsa-miR-1279, hsa-miR-1281, hsa-miR-1294, hsa-miR-1297,
hsa-miR-1298-5p, hsa-miR-1304-3p, hsa-miR-130a-3p, hsa-miR-130b-3p, hsa-miR-133a-3p, hsa-miR-134-3p, hsa-miR-142-3p, hsa-miR-155-5p, hsa-miR-15b-5p, hsa-miR-17-5p, hsa-miR-1827, hsa-miR-186-5p, hsa-miR-1910-3p, hsa-miR-1915-3p, hsa-miR-197-3p, hsa-miR-199a-5p, hsa-miR-19a-5p, hsa-miR-19b-1-5p, hsa-miR-19b-2-5p, hsa-miR-202-3p, hsa-miR-216a-5p, hsa-miR-216b-3p, hsa-miR-221-3p, hsa-miR-223-5p, hsa-miR-2277-3p,
hsa-miR-2467-3p, hsa-miR-2467-5p, hsa-miR-25-3p, hsa-miR-26a-5p, hsa-miR-26b-5p, hsa-miR-29b-2-5p, hsa-miR-301a-3p, hsa-miR-301b-3p, hsa-miR-302f, hsa-miR-30a-5p, hsa-miR-30b-5p, hsa-miR-30c-5p, hsa-miR-30d-5p, hsa-miR-30e-5p, hsa-miR-31-5p, hsa-miR-3120-3p, hsa-miR-3121-3p, hsa-miR-3133, hsa-miR-3135b, hsa-miR-3140-3p, hsa-miR-3157-3p, hsa-miR-3171, hsa-miR-3174, hsa-miR-3183, hsa-miR-3185,
hsa-miR-3188, hsa-miR-3190-5p, hsa-miR-3191-5p, hsa-miR-32-5p, hsa-miR-329-3p, hsa-miR-329-5p, hsa-miR-335-5p, hsa-miR-338-5p, hsa-miR-33a-5p, hsa-miR-33b-5p, hsa-miR-342-5p, hsa-miR-345-5p, hsa-miR-3529-5p, hsa-miR-3606-3p, hsa-miR-3613-3p, hsa-miR-3616-5p, hsa-miR-362-3p, hsa-miR-3652, hsa-miR-365a-3p, hsa-miR-365b-3p, hsa-miR-3661, hsa-miR-3662, hsa-miR-3666, hsa-miR-3680-3p, hsa-miR-374c-5p,
hsa-miR-377-5p, hsa-miR-379-3p, hsa-miR-379-5p, hsa-miR-380-3p, hsa-miR-382-5p, hsa-miR-3924, hsa-miR-3927-3p, hsa-miR-3941, hsa-miR-3975, hsa-miR-3978, hsa-miR-411-3p, hsa-miR-4257, hsa-miR-4265, hsa-miR-4279, hsa-miR-4282, hsa-miR-4295, hsa-miR-4296, hsa-miR-4316, hsa-miR-4322, hsa-miR-4328, hsa-miR-433-3p, hsa-miR-4430, hsa-miR-4446-3p, hsa-miR-4456, hsa-miR-4458,
hsa-miR-4462, hsa-miR-4464, hsa-miR-4465, hsa-miR-4485-5p, hsa-miR-4495, hsa-miR-4500, hsa-miR-450b-5p, hsa-miR-4537, hsa-miR-454-3p, hsa-miR-455-3p, hsa-miR-4651, hsa-miR-4664-5p, hsa-miR-4666a-3p, hsa-miR-4668-3p, hsa-miR-4670-3p, hsa-miR-4675, hsa-miR-4676-5p, hsa-miR-4701-5p, hsa-miR-4710, hsa-miR-4721, hsa-miR-4723-3p, hsa-miR-4726-3p, hsa-miR-4727-5p, hsa-miR-4733-3p, hsa-miR-4741,
hsa-miR-4748, hsa-miR-4768-5p, hsa-miR-4769-3p, hsa-miR-4781-5p, hsa-miR-4786-3p, hsa-miR-4789-3p, hsa-miR-484, hsa-miR-485-5p, hsa-miR-5001-3p, hsa-miR-500b-3p, hsa-miR-504-3p, hsa-miR-507, hsa-miR-5087, hsa-miR-511-3p, hsa-miR-513a-3p, hsa-miR-513c-3p, hsa-miR-5193, hsa-miR-520d-5p, hsa-miR-524-5p, hsa-miR-541-3p, hsa-miR-544a, hsa-miR-548a-3p, hsa-miR-548ar-3p, hsa-miR-548az-3p, hsa-miR-548c-3p,
hsa-miR-548e-3p, hsa-miR-548f-3p, hsa-miR-557, hsa-miR-5582-3p, hsa-miR-568, hsa-miR-5697, hsa-miR-573, hsa-miR-575, hsa-miR-588, hsa-miR-605-5p, hsa-miR-6074, hsa-miR-608, hsa-miR-6086, hsa-miR-631, hsa-miR-633, hsa-miR-648, hsa-miR-6499-3p, hsa-miR-6509-5p, hsa-miR-651-3p, hsa-miR-6511a-5p, hsa-miR-6513-3p, hsa-miR-6516-5p, hsa-miR-652-3p, hsa-miR-654-5p, hsa-miR-655-3p,
hsa-miR-660-3p, hsa-miR-660-5p, hsa-miR-664a-3p, hsa-miR-670-3p, hsa-miR-671-5p, hsa-miR-6721-5p, hsa-miR-6722-5p, hsa-miR-6728-3p, hsa-miR-6736-3p, hsa-miR-6737-5p, hsa-miR-6738-3p, hsa-miR-6740-3p, hsa-miR-6742-5p, hsa-miR-6747-5p, hsa-miR-6764-5p, hsa-miR-6769a-5p, hsa-miR-6769b-3p, hsa-miR-6769b-5p, hsa-miR-6778-3p, hsa-miR-6779-3p, hsa-miR-6780a-3p, hsa-miR-6787-3p, hsa-miR-6800-5p, hsa-miR-6809-3p, hsa-miR-6812-5p,
hsa-miR-6817-5p, hsa-miR-6819-5p, hsa-miR-6831-5p, hsa-miR-6833-3p, hsa-miR-6840-3p, hsa-miR-6845-3p, hsa-miR-6873-3p, hsa-miR-6880-3p, hsa-miR-6881-3p, hsa-miR-6884-3p, hsa-miR-6884-5p, hsa-miR-6886-3p, hsa-miR-6890-3p, hsa-miR-7111-3p, hsa-miR-7154-5p, hsa-miR-759, hsa-miR-7850-5p, hsa-miR-7974, hsa-miR-8060, hsa-miR-8063, hsa-miR-8079, hsa-miR-8485, hsa-miR-874-3p, hsa-miR-877-3p, hsa-miR-921,
hsa-miR-92a-2-5p, hsa-miR-92a-3p, hsa-miR-92b-3p, hsa-miR-938, hsa-miR-942-5p, hsa-miR-944, hsa-miR-98-5p
